Organism: Homo sapiens
Source: Harmonizome dataset HPO Gene-Disease Associations
Set type: phenotype
Association: gene-phenotype associations by mapping disease genes to disease phenotypes
Measurement: association by data aggregation

Genes (7):
ALDH18A1, APOB, CHRDL1, EPHX2, KERA, LDLR, MMP2

Gene set: peripheral opacification of the cornea
Reduced transparency of the peripheral region of the cornea. (Human Phenotype Ontology, HP_0008011)
Link: http://compbio.charite.de/hpoweb/showterm?id=HP:0008011
